# tubb3

Organism: Homo sapiens
Source: Harmonizome dataset GeneRIF Biological Term Annotations
Set type: biological term
Association: gene-biological term associations from literature-supported statements describing functions of genes
Measurement: association by literature curation

tubulin, beta 3 class III. This gene encodes a class III member of the beta tubulin protein family. Beta tubulins are one of two core protein families (alpha and beta tubulins) that heterodimerize and assemble to form microtubules. This protein is primarily expressed in neurons and may be involved in neurogenesis and axon guidance and maintenance. Mutations in this gene are the cause of congenital fibrosis of the extraocular muscles type 3. Alternate splicing results in multiple transcript variants. A pseudogene of this gene is found on chromosome 6. [provided by RefSeq, Oct 2010] (NCBI Entrez Gene Database, 10381)

Genes (14):
EGFR, ELAVL1, EPAS1, ERBB2, ERCC1, FSCN1, GLI3, HIF1A, MC1R, MDK, MIR200C, PDIA3, REST, TUBB3
